Structure: posterior intestine
Species: Danio rerio
Database: Alliance of Genome Resources curated wild-type expression
Description: The posterior intestine has short longitudinally arranged epithelial folds which are similar to the colon of higher vertebrates.
Identifier: ZFA:0000706
Parent terms: is a anatomical entity; is a multi-tissue structure; part of intestine
Child terms with annotated genes: posterior intestine epithelium (4)
Aspect: zebrafish anatomy

Genes expressed here (78):
- acox1 (acyl-CoA oxidase 1, palmitoyl): (Larval:Day 4, RNA in situ) PMID:17090698; (Larval:Day 5, RNA in situ) PMID:17090698
- ahctf1 (AT-hook containing transcription factor 1): (Hatching:Long-pec, RNA in situ) PMID:18974873; (Larval:Day 5, RNA in situ) PMID:18974873
- ankdd1b (ankyrin repeat and death domain containing 1B): (Larval:Day 4, RNA in situ)
- aqp10a (aquaporin 10a): (Adult, RT-PCR) PMID:20149227
- aqp10b (aquaporin 10b): (Adult, RT-PCR) PMID:20149227
- aqp11 (aquaporin 11): (Adult, RT-PCR) PMID:20149227
- aqp12 (aquaporin 12): (Adult, RT-PCR) PMID:20149227
- aqp1a.1 (aquaporin 1 (Colton blood group) a, tandem duplicate 1): (Adult, RT-PCR) PMID:20149227
- aqp3a (aquaporin 3a): (Adult, RT-PCR) PMID:20149227
- aqp4 (aquaporin 4): (Adult, RT-PCR) PMID:20149227
- aqp8a.1 (aquaporin 8a, tandem duplicate 1): (Adult, RT-PCR) PMID:20149227
- aqp8a.2 (aquaporin 8a, tandem duplicate 2): (Adult, RT-PCR) PMID:20149227
- bmp2a (bone morphogenetic protein 2a): (Adult, RT-PCR) PMID:26341094
- bmp2b (bone morphogenetic protein 2b): (Adult, RT-PCR) PMID:26341094
- casp3b (caspase 3, apoptosis-related cysteine peptidase b): (Adult, RT-PCR) PMID:31843701
- casp8 (caspase 8, apoptosis-related cysteine peptidase): (Adult, RT-PCR) PMID:31843701
- casp9 (caspase 9, apoptosis-related cysteine peptidase): (Adult, RT-PCR) PMID:31843701
- ccnd1 (cyclin D1): (Adult, RT-PCR) PMID:29337987
- ccne1 (cyclin E1): (Adult, RT-PCR) PMID:29337987
- cdkn2 (cyclin dependent kinase inhibitor 2): (Adult, RT-PCR) PMID:29337987
- cldn1 (claudin 1): (Adult, RT-PCR) PMID:31843701
- cldn12 (claudin 12): (Adult, RT-PCR) PMID:31843701
- cldn15a (claudin 15a): (Pharyngula:High-pec, RNA in situ) PMID:17632505; (Adult, RT-PCR) PMID:31843701
- cldn3c (claudin 3c): (Adult, RT-PCR) PMID:31843701
- cldn3d (claudin 3d): (Adult, RT-PCR) PMID:31843701
- cldnb (claudin b): (Adult, RT-PCR) PMID:31843701
- cxcl8a (C-X-C motif chemokine ligand 8a): (Adult, RT-PCR) PMID:31843701
- fabp6 (fatty acid binding protein 6, ileal (gastrotropin)): (Larval:Day 5, RNA in situ) PMID:37256363; (Larval:Day 4, RNA in situ) PMID:37256363
- fgf21 (fibroblast growth factor 21): (Adult, RT-PCR) PMID:32332781
- fgfr1a (fibroblast growth factor receptor 1a): (Larval:Protruding-mouth, RNA in situ) PMID:23484013; (Adult, RT-PCR) PMID:32332781
- fgfr2 (fibroblast growth factor receptor 2): (Adult, RT-PCR) PMID:32332781; (Larval:Protruding-mouth, RNA in situ) PMID:23484013
- fgfr3 (fibroblast growth factor receptor 3): (Adult, RT-PCR) PMID:32332781
- fgfr4 (fibroblast growth factor receptor 4): (Adult, RT-PCR) PMID:32332781
- fgfrl1b (fibroblast growth factor receptor like 1b): (Adult, RT-PCR) PMID:32332781
- foxp3a (forkhead box P3a): (Adult, RT-PCR) PMID:31843701
- gdnfa (glial cell derived neurotrophic factor a): (Larval:Protruding-mouth, RNA in situ) PMID:31849612
- ghrl (ghrelin and obestatin prepropeptide): (Adult, RT-PCR) PMID:23954636
- ghsra (growth hormone secretagogue receptor a): (Adult, RT-PCR) PMID:24928276
- ghsrb (growth hormone secretagogue receptor b): (Adult, RT-PCR) PMID:24928276
- gig2a: (Adult, RT-PCR) PMID:23593256
- gig2d (grass carp reovirus (GCRV)-induced gene 2d): (Adult, RT-PCR) PMID:23593256
- gig2e (grass carp reovirus (GCRV)-induced gene 2e): (Adult, RT-PCR) PMID:23593256
- gig2h (grass carp reovirus (GCRV)-induced gene 2h): (Adult, RT-PCR) PMID:23593256
- gig2i (grass carp reovirus (GCRV)-induced gene 2i): (Adult, RT-PCR) PMID:23593256
- gig2j (grass carp reovirus (GCRV)-induced gene 2j): (Adult, RT-PCR) PMID:23593256
- gig2k (grass carp reovirus (GCRV)-induced gene 2k): (Adult, RT-PCR) PMID:23593256
- gig2l (grass carp reovirus (GCRV)-induced gene 2l): (Adult, RT-PCR) PMID:23593256
- gig2n: (Adult, RT-PCR) PMID:23593256
- gig2o (grass carp reovirus (GCRV)-induced gene 2o): (Adult, RT-PCR) PMID:23593256
- gig2p (grass carp reovirus (GCRV)-induced gene 2p): (Adult, RT-PCR) PMID:23593256
- gig2q (grass carp reovirus (GCRV)-induced gene 2q): (Adult, RT-PCR) PMID:23593256
- hoxa13a (homeobox A13a): (Larval:Day 4, RNA in situ) PMID:38241378; (Larval:Protruding-mouth, RNA in situ) PMID:38241378; 2 more
- hoxa13b (homeobox A13b): (Larval:Protruding-mouth, RNA in situ) PMID:38241378
- hoxb13a (homeobox B13a): (Larval:Protruding-mouth, RNA in situ) PMID:38241378; (Larval:Day 4, RNA in situ) PMID:38241378; 1 more
- hoxc13a (homeobox C13a): (Larval:Protruding-mouth, RNA in situ) PMID:38241378; (Hatching:Long-pec, RNA in situ) PMID:38241378
- hspa4a (heat shock protein family A (Hsp70) member 4a): (Larval:Protruding-mouth, RNA in situ) PMID:21557452; (Hatching:Long-pec, RNA in situ) PMID:21557452; 1 more
- il10 (interleukin 10): (Adult, RT-PCR) PMID:31843701
- il1b (interleukin 1, beta): (Adult, RT-PCR) PMID:31843701
- kiss1 (KiSS-1 metastasis suppressor): (Adult, RT-PCR) PMID:18509165
- kiss1ra (KISS1 receptor a): (Adult, RT-PCR) PMID:18509165
- kiss1rb (KISS1 receptor b): (Adult, RT-PCR) PMID:18509165
- lef1 (lymphoid enhancer binding factor 1): (Adult, RT-PCR) PMID:29337987
- mlnr (motilin receptor): (Adult, RT-PCR) PMID:28242309
- myca (MYC proto-oncogene, bHLH transcription factor a): (Adult, RT-PCR) PMID:29337987
- mycb (MYC proto-oncogene, bHLH transcription factor b): (Adult, RT-PCR) PMID:29337987
- oclna (occludin a): (Adult, RT-PCR) PMID:31843701
- osr2 (odd-skipped related transciption factor 2): (Hatching:Long-pec, RNA in situ) PMID:23913342
- rela (RELA proto-oncogene, NF-kB subunit a): (Adult, RT-PCR) PMID:31843701
- slc6a4a (solute carrier family 6 member 4a): (Adult, RT-PCR) PMID:38416162
- slc6a4b (solute carrier family 6 member 4b): (Adult, RT-PCR) PMID:38416162
- st3gal4 (ST3 beta-galactoside alpha-2,3-sialyltransferase 4): (Larval:Day 5, RNA in situ) PMID:25534026
- tac3a (tachykinin precursor 3a): (Adult, RT-PCR) PMID:22689988
- tacr3a (tachykinin receptor 3a): (Adult, RT-PCR) PMID:22689988
- tgfb1a (transforming growth factor, beta 1a): (Adult, RT-PCR) PMID:31843701
- tjp1a (tight junction protein 1a): (Adult, RT-PCR) PMID:31843701
- tm6sf2b (transmembrane 6 superfamily member 2b): (Larval:Day 4, RNA in situ) PMID:28027591
- tnfa (tumor necrosis factor a (TNF superfamily, member 2)): (Adult, RT-PCR) PMID:31843701
- vipb (vasoactive intestinal peptide b): (Larval:Day 4, RNA in situ) PMID:32867764

Further genes annotated to more specific terms (2):
- cdx1b (caudal type homeobox 1 b)
- tcn2 (transcobalamin II)
